Organism: Homo sapiens
Source: Harmonizome dataset HMDB Metabolites of Enzymes
Set type: metabolite
Association: protein-metabolite associations by manual literature curation
Measurement: association by literature curation

Genes (34):
- CES1 (carboxylesterase 1)
- LIPG (lipase G, endothelial type)
- LPL (lipoprotein lipase)
- LIPE (lipase E, hormone sensitive type)
- MOGAT1 (monoacylglycerol O-acyltransferase 1)
- PNLIP (pancreatic lipase)
- PNLIPRP2 (pancreatic lipase related protein 2 (gene/pseudogene))
- APOE (apolipoprotein E)
- APOA4 (apolipoprotein A4)
- MGLL (monoglyceride lipase)
- CPT1A (carnitine palmitoyltransferase 1A)
- PNPLA3 (patatin like domain 3, 1-acylglycerol-3-phosphate O-acyltransferase)
- LIPA (lipase A, lysosomal acid type)
- DGAT2 (diacylglycerol O-acyltransferase 2)
- CPT1B (carnitine palmitoyltransferase 1B)
- CPT2 (carnitine palmitoyltransferase 2)
- APOB (apolipoprotein B)
- CD36 (CD36 molecule (CD36 blood group))
- CEL (carboxyl ester lipase)
- LIPC (lipase C, hepatic type)
- CETP (cholesteryl ester transfer protein)
- PLB1 (phospholipase B1)
- APOA1 (apolipoprotein A1)
- SLC27A1 (solute carrier family 27 member 1)
- PNPLA4 (patatin like domain 4, phospholipase and triacylglycerol lipase)
- MTTP (microsomal triglyceride transfer protein)
- MOGAT2 (monoacylglycerol O-acyltransferase 2)
- APOA5 (apolipoprotein A5)
- MOGAT3 (monoacylglycerol O-acyltransferase 3)
- APOC3 (apolipoprotein C3)
- PNLIPRP1 (pancreatic lipase related protein 1)
- DGAT1 (diacylglycerol O-acyltransferase 1)
- LIPF (lipase F, gastric type)
- P4HB (prolyl 4-hydroxylase subunit beta)

Gene list: TG(20:3(5Z,8Z,11Z)/20:5(5Z,8Z,11Z,14Z,17Z)/20:4(8Z,11Z,14Z,17Z))
Link: http://www.hmdb.ca/metabolites/HMDB51350
